DNAJB8 (Homo sapiens): relations recorded in curated interaction databases

DNAJB8 interacts with AIFM1 (BioGRID) [PMID 33957083]; AKAP8 (BioGRID) [PMID 33957083]; ASPM (BioGRID) [PMID 33961781]; BAG2 (BioGRID) [PMID 33957083]; BAG5 (BioGRID) [PMID 33957083]; BLTP2 (BioGRID) [PMID 33961781]; C9orf40 (IntAct/BioGRID) [PMID 26186194, 28514442, 33961781]; CAPRIN1 (BioGRID) [PMID 33957083]; CBX6 (BioGRID) [PMID 33961781]; CDC123 (BioGRID) [PMID 33957083]; CDK5RAP2 (BioGRID) [PMID 33957083]; CHCHD3 (BioGRID) [PMID 33957083]; DNAJB1 (BioGRID) [PMID 33957083]; DNAJB12 (BioGRID) [PMID 33957083]; DNAJB2 (IntAct/BioGRID) [PMID 26186194, 28514442, 33961781]; DNAJB6 (BioGRID) [PMID 33961781]; DNAJC7 (BioGRID) [PMID 33957083]; EMD (BioGRID) [PMID 33957083]; ERBB2 (IntAct) [PMID 24189400]; ERF (BioGRID) [PMID 33961781]; ESRRB (BioGRID) [PMID 24189400]; ESS2 (IntAct/BioGRID) [PMID 26186194, 28514442, 33961781]; FAM83H (BioGRID) [PMID 33961781]; FAR1 (BioGRID) [PMID 33957083]; FDFT1 (BioGRID) [PMID 33957083].
DNAJB8 interacts with FKBP5 (BioGRID) [PMID 33957083]; FKBP8 (BioGRID) [PMID 33957083]; GEMIN8 (BioGRID) [PMID 33957083]; GRPEL1 (BioGRID) [PMID 33957083]; HAX1 (BioGRID) [PMID 33957083]; HDAC4 (BioGRID) [PMID 20159555]; HDAC6 (BioGRID) [PMID 20159555]; HERC2 (BioGRID) [PMID 33957083]; HLA-C (BioGRID) [PMID 33957083]; HSPA1A (BioGRID) [PMID 21231916, 33957083]; HSPA1B (BioGRID) [PMID 21231916, 33957083]; HSPA1L (BioGRID) [PMID 33957083]; HSPA2 (BioGRID) [PMID 33957083]; HSPA4 (BioGRID) [PMID 28504929, 33957083]; HSPA6 (BioGRID) [PMID 21231916]; HSPA7 (BioGRID) [PMID 21231916, 33957083]; HSPA8 (BioGRID) [PMID 33957083, 33961781]; HSPA9 (BioGRID) [PMID 33957083]; IDI2 (BioGRID) [PMID 33961781]; IFT56 (BioGRID) [PMID 33957083]; KEAP1 (BioGRID) [PMID 33961781]; LCN1 (IntAct/BioGRID) [PMID 28514442, 33961781]; LRRK2 (IntAct/BioGRID) [PMID 29519959]; MAMDC2 (BioGRID) [PMID 33961781]; MLF1 (IntAct/BioGRID) [PMID 26186194, 28514442, 33961781].
DNAJB8 interacts with MLLT11 (BioGRID) [PMID 33957083]; NACC2 (BioGRID) [PMID 33961781]; NDUFA5 (BioGRID) [PMID 33957083]; NDUFA9 (BioGRID) [PMID 33957083]; NDUFAF4 (BioGRID) [PMID 33957083]; NDUFB10 (BioGRID) [PMID 33957083]; NOL9 (BioGRID) [PMID 33957083]; OBI1 (BioGRID) [PMID 33961781]; PACSIN2 (BioGRID) [PMID 33957083]; PFDN5 (BioGRID) [PMID 33957083]; PGAM5 (BioGRID) [PMID 33957083]; PI4KA (BioGRID) [PMID 33957083]; PLEKHA4 (BioGRID) [PMID 31091453]; RGPD5 (BioGRID) [PMID 33961781]; RGPD6 (BioGRID) [PMID 33961781]; RPL34 (BioGRID) [PMID 33957083]; SCGB2A1 (IntAct/BioGRID) [PMID 26186194, 28514442, 33961781]; SCO2 (BioGRID) [PMID 33957083]; SEH1L (BioGRID) [PMID 33957083]; SIRT2 (BioGRID) [PMID 20159555]; SMARCAD1 (BioGRID) [PMID 33957083]; STIP1 (BioGRID) [PMID 33957083]; STUB1 (BioGRID) [PMID 33957083]; SUGT1 (BioGRID) [PMID 33957083]; THAP2 (IntAct/BioGRID) [PMID 26186194, 28514442, 33961781].
DNAJB8 interacts with TIMM50 (BioGRID) [PMID 33957083]; TMEM263 (BioGRID) [PMID 33957083]; TUBA1C (BioGRID) [PMID 33957083]; TUBB6 (BioGRID) [PMID 33957083]; USP34 (BioGRID) [PMID 33961781]; YME1L1 (BioGRID) [PMID 33957083]; ZBTB20 (BioGRID) [PMID 33961781].